plasma membrane (part 6 of 10)
Homo sapiens, Gene Ontology annotations

The membrane surrounding a cell that separates the cell from its external environment. It consists of a phospholipid bilayer and associated proteins.

Identifier: GO:0005886
Synonyms: cell membrane; cellular membrane; cytoplasmic membrane; plasmalemma
Parent terms: is a membrane; part of cell periphery
Child terms with annotated genes: cornified envelope (60); immunological synapse (53); phagocytic cup (31); external side of plasma membrane (386); cytoplasmic side of plasma membrane (178); lateral plasma membrane (72); extrinsic component of plasma membrane (104); leading edge membrane (189); cell trailing edge membrane (2); growth cone membrane (8); sarcolemma (140); cell body membrane (31); tetraspanin-enriched microdomain (10); sperm plasma membrane (13); plasma membrane region (1373); plasma membrane protein complex (666); apical plasma membrane urothelial plaque (4)
Aspect: cellular component
Further genes annotated only to more specific terms: 430
Evidence codes: EXP inferred from experiment; HDA high-throughput direct assay; IBA biological aspect of ancestor; IC inferred by curator; IDA direct assay; IEA electronic annotation; IGI genetic interaction; IMP mutant phenotype; IPI physical interaction; ISM sequence model; ISS sequence or structural similarity; NAS non-traceable author statement; RCA reviewed computational analysis; TAS traceable author statement

Genes annotated directly, continued:
- TMEM65: located in, IDA; IDA PMID:26403541; IEA
- KCNH2: is active in, IBA | located in, EXP PMID:10753933; EXP PMID:18559421; IDA PMID:21463633; IMP PMID:25281747; 3 more
- CNGA3: is active in, IBA | located in, IDA PMID:12815043; IEA
- CHMP6: located in, IDA PMID:24878737
- TBC1D10B: located in, IDA PMID:17562788; EXP PMID:19077034; IEA
- TLR9: is active in, IBA | located in, IDA PMID:19740627; IEA
- RAP2B: is active in, IBA | located in, IDA PMID:16213650; IDA (part of erythrocyte) PMID:16540189; TAS
- ABCC10: is active in, IBA | located in, EXP PMID:12566991; EXP PMID:15256465; IDA (part of retinal pigment epithelial cell) PMID:28112518; TAS; 1 more
- CARMIL2: is active in, IBA | located in, EXP PMID:26466680; IDA PMID:26578515; IEA
- HRAS: is active in, IBA | located in, IDA PMID:14500341; IDA PMID:17724343; TAS PMID:9020890; TAS PMID:9880516; 2 more | part of, IDA PMID:21968647
- BTLA: is active in, IBA | located in, EXP PMID:12796776; IDA PMID:16169851; TAS; IEA
- F2RL1: is active in, IBA | located in, IDA PMID:17848177; IDA PMID:22547407; IDA PMID:28445455; TAS; 1 more
- ADGRV1 (adhesion G protein-coupled receptor V1): located in, ISS; IEA | part of, ISS
- LTBR: located in, IPI PMID:25087510; IPI PMID:33824270; TAS; IEA
- BEST1: is active in, IBA | located in, IDA PMID:26200502; TAS; IEA
- LHCGR: is active in, IBA | located in, IDA; TAS PMID:10617611; IDA PMID:11847099; TAS PMID:7719343; 3 more
- MRGPRE: is active in, IDA PMID:40446798; IBA; IEA | located in, IEA
- PTAFR (platelet activating factor receptor): is active in, IBA | located in, IDA; TAS PMID:8168510; TAS; IEA
- CERCAM: located in, NAS PMID:10608765
- SLC14A1: is active in, IBA | located in, IDA; IDA PMID:10514515; IDA PMID:19865084; EXP PMID:23219802; 5 more
- AGPAT3: located in, HDA PMID:16780588
- ADIPOR1: is active in, IBA | located in, IDA PMID:12802337; IDA PMID:19233263; EXP PMID:25855295; TAS; 1 more
- COMT: located in, EXP PMID:21846718; TAS; IEA
- SLC2A8: located in, TAS PMID:10671487; TAS; ISS; IEA
- STEAP2: is active in, IBA | located in, IDA PMID:12095985; IEA
- SMPD2: located in, TAS; ISS; IEA | part of, ISS; IEA
- TLCD2: is active in, IBA | located in, IDA PMID:30509349; IEA
- IL2RB (interleukin 2 receptor subunit beta): is active in, IC PMID:7973659 | located in, EXP PMID:15123770; TAS PMID:2467293; IMP PMID:31040184; IMP PMID:31040185; 3 more
- PEAR1: is active in, IEA | located in, EXP PMID:15851471; IEA
- TRAF3IP2: located in, NAS PMID:28254169; NAS PMID:30770417; NAS PMID:34293699; NAS PMID:36260993
- EVI2B (ecotropic viral integration site 2B): located in, TAS PMID:1903357
- BCAR1: colocalizes with, IDA PMID:21245381; IBA
- DOCK4: is active in, IBA | located in, IDA; EXP PMID:12628187; IEA
- KCNQ5: located in, IDA PMID:10787416; IDA PMID:11159685; TAS; IEA
- TGFB3: located in, IC PMID:11157754; NAS PMID:18243111
- SLC23A2: located in, IDA PMID:10631088; TAS; IEA
- SEMA4D: is active in, IBA | located in, IDA; EXP PMID:20877282; IDA PMID:8876214; TAS; 1 more
- FCRL6: located in, IDA PMID:18991291; IDA PMID:20933011; IEA
- SLCO1A2: located in, IDA; IDA PMID:25132355; TAS; IEA
- ACKR5: is active in, IBA | located in, IDA PMID:37554323; IEA
- IL10RA (interleukin 10 receptor subunit alpha): is active in, IC PMID:16982608; IBA | located in, IDA; IDA PMID:22087322; EXP PMID:26962683; TAS PMID:8407942; 2 more
- MCF2L (MCF.2 cell line derived transforming sequence like): located in, EXP PMID:15157669; IEA
- ERBB2 (erb-b2 receptor tyrosine kinase 2): is active in, IBA | located in, IDA; NAS PMID:12000754; IDA PMID:20010870; EXP PMID:31138794; 4 more
- UNC5D: is active in, IBA | located in, EXP PMID:26235030; TAS; IEA
- ILDR1 (immunoglobulin like domain containing receptor 1): is active in, IBA | located in, EXP PMID:15381095; IDA PMID:15381095; IEA
- VCAM1: is active in, IC PMID:12878595; IBA | located in, TAS; IEA
- IHH: located in, IDA PMID:21537345; IEA
- TRBV5-6: is active in, IBA | located in, NAS PMID:20452950; IEA
- TSPAN31: located in, TAS PMID:8134123
- CD3D: is active in, IDA PMID:11390434 | located in, IDA PMID:31461748; TAS; IEA
- NTRK1: is active in, IBA | located in, IDA PMID:1281417; IDA PMID:15488758; EXP PMID:17196528; IDA PMID:27655914; 5 more
- IL2RG: is active in, IDA PMID:18829468; IC PMID:7973659; IDA PMID:8128231; IDA PMID:8524310 | located in, IDA; EXP PMID:15123770; IPI PMID:37339051; TAS PMID:8514792; 2 more
- KCNB1: located in, EXP PMID:10484328; EXP PMID:11852086; EXP PMID:12060745; EXP PMID:12560340; 10 more
- RAB5B (RAB5B, member RAS oncogene family): is active in, IBA | located in, TAS PMID:1541686; EXP PMID:17081065; TAS; IEA
- S100A9: located in, IDA; EXP PMID:18786929; TAS PMID:22489132; IEA
- NOSTRIN: located in, EXP PMID:12446846; EXP PMID:16376344; TAS; IEA
- CDHR5: is active in, IBA | located in, IDA PMID:24725409; IEA
- DNAJB4: located in, IDA; EXP PMID:16542645; IEA
- HCAR3: is active in, IBA | located in, IDA PMID:37736747; TAS PMID:7505609; TAS; IEA
- ATP6V1A: located in, NAS PMID:32001091; TAS PMID:8463241; ISS; IEA
- IGHJ1: located in, NAS PMID:20176268; NAS PMID:22158414; IEA
- RAF1 (Raf-1 proto-oncogene, serine/threonine kinase): colocalizes with, IDA PMID:16009725 | located in, IDA; IDA PMID:17724343; TAS; IEA
- FSHR: is active in, TAS PMID:27889227; IBA | located in, IDA PMID:11847099; EXP PMID:24692546; TAS; IEA
- RTN4: located in, EXP PMID:15034570; IDA PMID:15034570; TAS; IEA
- IGKV2D-24: located in, NAS PMID:20176268; NAS PMID:22158414; IEA
- SLC30A1: located in, IDA; IDA PMID:17349999; IDA PMID:25657003; IDA PMID:31471319; 4 more
- OSBPL7: is active in, IBA | located in, IDA; IDA PMID:14593528; IEA
- SLC10A4: is active in, IBA | located in, IDA PMID:23589386; IEA
- CLCNKB (chloride voltage-gated channel Kb): is active in, IBA | located in, TAS PMID:8041726; TAS
- DPP4: is active in, IBA | located in, EXP PMID:10900005; EXP PMID:11772392; IDA PMID:16670267; TAS; 1 more
- PRKCD: located in, IDA PMID:10770950; IDA PMID:15632189; IDA PMID:17303575; EXP PMID:17603046; 2 more
- EMP3: is active in, IBA | located in, IDA PMID:12107182
- OR51E2 (olfactory receptor family 51 subfamily E member 2): is active in, IBA | located in, IDA PMID:23401498; IDA PMID:27226631; IDA PMID:29249973; TAS; 1 more
- TMEM63C: is active in, IBA | located in, IDA PMID:39716028; ISS; IEA
- TSPAN9: is active in, IBA | located in, IDA (part of platelet) PMID:18795891
- TRAV22 (T cell receptor alpha variable 22): located in, NAS PMID:20452950; IEA
- IL7R: is active in, IC PMID:20974963; IDA PMID:8128231 | located in, IDA; TAS; IEA
- RAP1B: is active in, IBA | located in, EXP PMID:3141412; TAS; IEA
- RXYLT1: located in, TAS PMID:10072769
- PKD2: located in, IDA; IDA PMID:15692563; IDA (part of syncytiotrophoblast cell) PMID:16025301; EXP PMID:19556541; 9 more
- C6: located in, NAS PMID:30552328
- LRRC55: located in, IEA; ISS PMID:22547800
- NEGR1: is active in, IBA | located in, IDA PMID:27940359; TAS; IEA
- CD300C: is active in, IBA | located in, TAS PMID:1349532; TAS; IEA
- TMPRSS6: is active in, IBA | located in, EXP PMID:18976966; IDA PMID:19357398; EXP PMID:20518742; EXP PMID:25588876; 2 more
- PRRG1: located in, TAS PMID:9256434
- CD96: located in, TAS PMID:1313846; TAS
- PPP1R16B: located in, IDA; IDA PMID:12055102; IDA PMID:16263087; IDA PMID:18586956; 2 more
- ATP10D (ATPase phospholipid transporting 10D (putative)): is active in, IBA | located in, IDA; IDA PMID:25947375; EXP PMID:30530492; TAS; 1 more
- CLCN1: is active in, IBA | located in, EXP PMID:12456816; IC PMID:26007199; IDA PMID:26502825; EXP PMID:8112288; 3 more
- EHD2: is active in, IBA | located in, IDA; EXP PMID:17233914; ISS; IEA
- CD180: is active in, IDA PMID:38897026; IBA | located in, IDA; IEA
- CDK5 (cyclin dependent kinase 5): located in, IDA; EXP PMID:17009320; IEA
- CD9: is active in, IBA | located in, IDA; TAS PMID:1840589; EXP PMID:19640571; NAS PMID:2037603; 4 more
- TMEM268: located in, EXP PMID:30361615; IEA
- RNF43: is active in, IBA | located in, IDA PMID:22575959; IDA PMID:22895187; TAS; IEA
- SH2B2: is active in, IBA | located in, IDA PMID:9989826; IEA
- TRAV13-1: located in, NAS PMID:20452950; IEA
- MRAP2: is active in, IBA | located in, IDA PMID:19329486; IEA
- DTNA: is active in, IBA | located in, NAS PMID:19899002; TAS; IEA
- IGHV4-38-2: located in, NAS PMID:20176268; NAS PMID:22158414; IEA
- FFAR1: is active in, IBA | located in, IDA; EXP PMID:17699519; IDA PMID:24130766; IDA PMID:25043059; 3 more
- SLC5A7: is active in, IBA | located in, IDA PMID:12237312; TAS; IEA
- P2RX1 (purinergic receptor P2X 1): is active in, IBA | located in, IDA PMID:10816552; EXP PMID:11809854; TAS PMID:9565569; TAS; 1 more
- TCIRG1: is active in, IBA | located in, TAS PMID:10329006; NAS PMID:32001091; TAS PMID:9806637; TAS; 1 more
- GRIN2C: is active in, IBA | located in, IDA PMID:26875626; IDA PMID:26919761; NAS PMID:36309015; TAS PMID:9798920; 2 more
- TNFRSF10B: is active in, IDA PMID:17462628; IBA | located in, TAS; IEA
- IGSF8: is active in, IC (part of dendritic cell) PMID:17785435 | located in, EXP PMID:22689882; IEA
- FGFR1: is active in, IBA | located in, TAS PMID:10918587; IDA PMID:18480409; TAS; IEA
- CALHM6: is active in, IBA | located in, EXP PMID:32374262; IEA
- SNTB1: located in, NAS PMID:19899002; TAS
- GJC1: located in, IDA; EXP PMID:19864490; TAS; IEA
- UNC5C: is active in, IBA | located in, IDA PMID:25419706; TAS; IEA
- TRBV9: is active in, IBA | located in, NAS PMID:20452950; IEA
- GLRA1: is active in, IBA | located in, IDA; IMP PMID:11973623; EXP PMID:14551753; IDA PMID:16144831; 13 more
- PDK1: is active in, IDA PMID:9637919
- COQ8B: located in, EXP PMID:24270420; IEA
- CTNNA1: located in, IDA; EXP PMID:21708131; TAS; ISS; 1 more
- ABCC4: is active in, IBA | located in, IDA; IDA PMID:15297306; IDA PMID:18619525; IDA (part of brain microvascular endothelial cell; part of endothelial cell of umbilical vein) PMID:23137377; 4 more
- IGHV2-70: located in, NAS PMID:20176268; NAS PMID:22158414; TAS; IEA
- SCN3B: located in, IDA; IDA PMID:24567321; IEA
- IFITM5: is active in, IBA | located in, IDA; IDA PMID:24519609; IEA
- GRID2: is active in, IBA | located in, TAS PMID:9465309; ISS; IEA
- MRGPRD: is active in, IDA PMID:15037633; IBA; IEA | located in, TAS; IEA
- LIPE: located in, EXP PMID:17026959; IEA
- NHERF2: located in, IDA; IDA PMID:11786550; TAS PMID:9748260
- TRAV27: located in, NAS PMID:20452950; IEA
- PIGR: is active in, IBA | located in, IDA (part of epithelial cell) PMID:22022593; TAS PMID:2920039; IDA PMID:9379029; TAS; 1 more
- CACNA1A: located in, EXP PMID:10049321; IDA PMID:16595610; IDA PMID:26716990; TAS; 1 more
- FBXW7-AS1: located in, IDA PMID:24465725; IDA PMID:27301377; IDA PMID:33853558; IEA
- EPM2A: located in, EXP PMID:11220751; EXP PMID:11883934; IEA
- ITGA4: located in, IDA PMID:12869515; TAS; IEA
- GPR6: is active in, IBA | located in, TAS PMID:7832990; IEA
- TULP1: located in, IDA PMID:16303976; IEA
- SLC19A3: is active in, IBA; IEA | located in, TAS
- TMEM98: located in, IDA PMID:25946230; IEA
- GPR31: is active in, IBA | located in, IDA PMID:21712392; IDA PMID:28619714; EXP PMID:31119277; TAS PMID:9205127; 2 more
- TRPV6: is active in, IBA | located in, IDA PMID:11097838; EXP PMID:11248124; TAS PMID:11278579; EXP PMID:15184369; 6 more
- IL17RB: is active in, IBA | located in, IDA; TAS PMID:10749887; NAS PMID:28254169; NAS PMID:30770417; 2 more
- PCDHA11: is active in, IBA | located in, TAS PMID:10380929; IEA
- SLC38A1: is active in, IBA | located in, EXP PMID:15054072; IDA (part of brain microvascular endothelial cell; part of endothelial cell of umbilical vein) PMID:23137377; TAS; ISS; 1 more
- NRXN1: located in, TAS; TAS PMID:1621094; IC PMID:21424692; ISS | is active in, IBA
- LAMP5: is active in, IBA | located in, IDA PMID:21642595; IEA
- LAMP1: is active in, IBA | located in, EXP PMID:2022921; IDA PMID:20956541; EXP PMID:23847195; TAS PMID:3174652; 2 more
- PLA2G2A: located in, EXP PMID:2775276; IEA
- CCNYL1: is active in, IBA | located in, IDA; IDA PMID:22184064; IEA
- CDON (cell adhesion associated, oncogene regulated): is active in, ISS | located in, TAS; IEA
- TAS2R2: located in, IDA PMID:28333344; IEA
- IL1A: located in, NAS PMID:23847621
- TNS2: located in, EXP PMID:30092354; IEA
- ENO1: located in, IDA; EXP PMID:10802057; IDA (part of B cell) PMID:12666133; IEA
- NEDD9: colocalizes with, IBA
- RHOJ: is active in, IBA | located in, IDA PMID:27660391; IDA PMID:30158707; TAS; IEA
- SMPD1: located in, IDA PMID:20956541; TAS
- HS3ST3B1: located in, TAS PMID:9988767; IEA
- RALBP1: located in, IDA; EXP PMID:11437348; IEA
- MPP3: is active in, IBA | located in, IDA PMID:24503895; IDA PMID:29099056; IEA
- KCNA1: located in, EXP PMID:12077175; EXP PMID:15837928; IDA PMID:17136396; EXP PMID:17156368; 7 more
- SLC25A11: located in, TAS PMID:1457818
- GOT2: located in, IDA PMID:9537447; IEA
- CCKAR: is active in, IBA | located in, IDA; TAS PMID:8343165; TAS; IEA
- EDNRB: is active in, IBA | located in, IDA; IDA PMID:28236341; TAS PMID:8810293; TAS; 1 more
- MET: is active in, IBA | located in, TAS PMID:1846706; TAS
- LRRK2: is active in, IBA | located in, IDA PMID:22899650; IEA
- HAS1: is active in, IBA | located in, IDA; IDA PMID:25795779; IPI PMID:25795779; TAS PMID:9169154; 2 more
- ASGR1: located in, TAS PMID:10734069; EXP PMID:12171918; TAS; IEA
- SCAMP5: located in, IDA PMID:19234194; IEA
- SLC26A7: is active in, IBA | located in, EXP PMID:16524946; EXP PMID:30333321; EXP PMID:32119864; TAS; 1 more
- INPP4A: located in, EXP PMID:15716355; IEA
- F2R: is active in, IBA | located in, TAS PMID:1672265; IDA PMID:22547407; IDA PMID:9038223; TAS; 2 more
- CD82 (CD82 molecule): is active in, IBA | located in, TAS PMID:1842498; EXP PMID:19497983; EXP PMID:23897813; IDA PMID:30463011; 4 more
- CLEC2B: is active in, IDA PMID:23929856 | located in, EXP PMID:29980609; TAS PMID:9038101; TAS; IEA
- MAGI2: located in, IDA PMID:10760291; IDA PMID:11526121; IEA
- NMBR: is active in, IBA | located in, IDA; TAS PMID:7838118; TAS PMID:8391296; TAS; 1 more
- PTGER2: is active in, IDA PMID:8078484; IBA | located in, TAS PMID:10462542; TAS; IEA
- IGHV2-26 (immunoglobulin heavy variable 2-26): located in, NAS PMID:20176268; NAS PMID:22158414; IEA
- DSP: is active in, IBA | located in, IDA PMID:11790773; IDA PMID:16917092; IDA PMID:17475244; IDA PMID:25225338; 3 more
- SLC39A14: is active in, IBA | located in, IDA PMID:15642354; IDA PMID:27231142; IDA PMID:27703010; IDA PMID:29621230; 2 more
- SPRED1: is active in, IBA | located in, EXP PMID:16115197; TAS; ISS; IEA
- MUCL3: located in, EXP PMID:29242154; IEA
- TRGC1: located in, NAS PMID:30976362; IEA
- PDGFRB: is active in, IBA | located in, IDA PMID:2554309; TAS; IEA
- GPR62: is active in, IBA | located in, IDA PMID:28827538; IEA
- CSF1: located in, IDA; EXP PMID:1531650; EXP PMID:3264877; TAS; 1 more
- KTN1: located in, TAS PMID:7787243
- OCRL: located in, IDA PMID:12915445
- SLC1A4 (solute carrier family 1 member 4): is active in, IMP PMID:26041762; IBA | located in, IC PMID:8910405; TAS; IEA
- SLC22A13: is active in, IBA | located in, IDA PMID:19282870; TAS
- SNX32: located in, IDA PMID:37158588; IEA
- GPR158 (G protein-coupled receptor 158): is active in, IDA PMID:31189666; IEA | located in, EXP PMID:23451275; EXP PMID:30855200; IEA
- DSG1: located in, EXP PMID:19717567; TAS; IEA
- MXRA8: located in, EXP PMID:23386276; IEA
- UTRN: is active in, IBA | located in, IDA; NAS PMID:19899002; TAS PMID:8977119
- CLECL1: located in, IDA (produced by B cell) PMID:12421943; IEA
- ASIC1: is active in, IDA PMID:21036899; ISS; IBA | located in, IDA; EXP PMID:12578970; EXP PMID:21036899; IMP PMID:22760635; 3 more
- KCNA4: located in, EXP PMID:17156368; IMP PMID:19912772; EXP PMID:19968958; IMP PMID:8495559; 2 more
- MAP3K7: located in, IDA; EXP PMID:12242293; IEA
- FCER1A: located in, TAS PMID:2964640; IDA PMID:8114916; IDA PMID:8551243; TAS; 1 more
- RHBDL2: located in, IDA PMID:19850051; IEA
- CD302: located in, EXP PMID:35297672; IEA
- ENPP2: located in, TAS PMID:8579579
- FGL1: is active in, IDA (part of professional antigen presenting cell) PMID:40101708
- TAAR6: is active in, IDA PMID:37225986; IBA | located in, IEA
- KCNJ18 (potassium inwardly rectifying channel subfamily J member 18): is active in, IBA | located in, IDA PMID:20074522; EXP PMID:21209095; IDA PMID:21665951; IEA
- HCAR2: is active in, IBA | located in, IDA PMID:17932499; TAS; IEA
- B4GALT1: located in, EXP PMID:1714903; TAS; IEA
- DUOX1: is active in, IBA | located in, IDA PMID:19339556; TAS; IEA
- CD3E: is active in, IDA (part of T cell) PMID:38614099; IDA PMID:38614099 | located in, IDA; EXP PMID:10384095; IDA PMID:11390434; EXP PMID:15294938; 5 more
- GABRQ (gamma-aminobutyric acid type A receptor subunit theta): is active in, IBA | located in, TAS PMID:10449790; TAS; IEA
- IGHV3-15: located in, NAS PMID:20176268; NAS PMID:22158414; IEA
- SLC51B: located in, IDA PMID:12719432; TAS; IEA
- PLEC: located in, NAS PMID:8633055
- GABRB1: is active in, IBA | located in, TAS PMID:2465923; IDA PMID:26950270; TAS; ISS; 1 more
- IGHV3-38: located in, NAS PMID:20176268; NAS PMID:22158414; IEA
- TMEM150B: is active in, IBA | located in, IDA PMID:25608530; EXP PMID:25929859; IEA
- PIP5K1A: is active in, IDA PMID:19158393; IBA | located in, IDA; IDA PMID:20660631; ISS; IEA
- TRABD2A: located in, IDA PMID:22726442; IEA
- PCDHB2: is active in, IBA | located in, TAS PMID:10380929; IEA
- SLC22A4: is active in, IBA | located in, IC PMID:9426230; TAS PMID:9426230; TAS
- CD79B: is active in, IDA PMID:36426942 | located in, IDA; TAS PMID:8486355; TAS; IEA
- STK32A: located in, IDA PMID:25043870; IEA
- PLCG2: is active in, IDA PMID:11331309; IDA PMID:11606584 | located in, IDA PMID:11606584; TAS
- SCNN1B (sodium channel epithelial 1 subunit beta): is active in, IBA; IEA | located in, IDA PMID:24124190; NAS PMID:24419567; TAS; IEA
- DYSF: located in, IDA; EXP PMID:10196375; TAS PMID:10496277; IDA PMID:20595382; 3 more
- PTPRCAP: is active in, IBA | located in, IDA PMID:11390434
- BASP1: located in, IDA; TAS PMID:9749536; IEA
- SLC20A2: is active in, IBA | located in, IMP PMID:28722801; IMP PMID:30704756; TAS PMID:8302848; TAS; 1 more
- MEP1A: is active in, IDA PMID:22923609 | located in, IDA PMID:22923609; TAS PMID:8262185
- ARHGEF1: located in, IDA; TAS PMID:10747909
- SLC25A13 (solute carrier family 25 member 13): located in, NAS PMID:10642534
- CA4: is active in, IBA | located in, IDA PMID:15563508; TAS; IEA
- CLIC1: located in, EXP PMID:11551966; EXP PMID:11940526; EXP PMID:14613939; IEA
- SLC9A1: is active in, IBA | located in, IDA; EXP PMID:14680478; IDA PMID:15035633; EXP PMID:15677483; 7 more
- TAAR5: is active in, IDA PMID:37225986; IBA | located in, IDA PMID:23393561; TAS PMID:9464258; IEA
- OR1E2: is active in, IBA | located in, TAS PMID:8004088; IEA
- TRBV14: is active in, IBA | located in, NAS PMID:20452950; IEA
- CPM: located in, EXP PMID:12457462; TAS PMID:7797563; TAS; IEA
- PRF1: is active in, IDA PMID:20038786; IDA PMID:21037563; IEA | located in, EXP PMID:20889983; IEA
- RALB: is active in, IBA | located in, IDA PMID:17875936; IEA
- BDKRB2: is active in, IBA | located in, IDA; TAS PMID:10653985; IDA PMID:17077303; TAS PMID:7916737; 2 more
- TLR3: is active in, IDA (part of keratinocyte) PMID:27830702; IBA; IEA | located in, TAS PMID:9435236; IEA
- VIPR2: is active in, IDA PMID:35477937; IBA | located in, TAS PMID:7811244; TAS; IEA
- GRIK2: is active in, IBA | located in, IDA PMID:14511640; IMP PMID:34375587; TAS PMID:7536611; TAS; 1 more
- ITSN1: is active in, IBA | located in, IDA; EXP PMID:11744688; IDA PMID:20946875; IEA
- CCDC198: located in, EXP PMID:37248239; IEA | part of, ISS; IEA
- BFAR: located in, NAS PMID:10716992
- PIGY: located in, IDA PMID:16162815
- ATP1A3: is active in, IBA | located in, IDA PMID:15260953; IGI with ATP1B1 (part of cardiac muscle cell) PMID:19751721; IDA PMID:36075933; TAS; 1 more
- CDHR3: located in, IDA PMID:24241537; IEA
- TRBV7-6: is active in, IBA | located in, NAS PMID:20452950; IEA
- SELPLG: is active in, IBA | located in, IDA (part of T cell) PMID:21696602; TAS PMID:7505206; TAS
- ATP6V0C: located in, NAS PMID:32001091; TAS
- PODXL: located in, IDA; IDA PMID:18456258; TAS PMID:9188463; IEA
- KLRC1: is active in, IBA | located in, EXP PMID:12165520; IDA PMID:18064301; IDA PMID:18448674; TAS PMID:2007850; 5 more
- USH1C (USH1 protein network component harmonin): is active in, IBA | located in, ISS
- TMEM117: located in, IDA PMID:27391701; IEA
- ATP8B1: is active in, IBA | located in, IDA; NAS PMID:12880872; EXP PMID:17948906; IDA PMID:20947505; 5 more
- PDXP: colocalizes with, IDA PMID:15580268 | located in, IEA
- IGKV2D-26: located in, NAS PMID:20176268; NAS PMID:22158414; IEA
- CSPG4: is active in, IBA | located in, TAS PMID:8790396; IEA
- SPINT2: located in, EXP PMID:28710277; EXP PMID:34562451; IEA
- TPO: located in, TAS PMID:2548579; TAS
- PCDHA10: is active in, IBA | located in, TAS PMID:10380929; IEA
- TRBV12-5 (T cell receptor beta variable 12-5): is active in, IBA | located in, NAS PMID:20452950; IEA
- IGHV6-1: located in, NAS PMID:20176268; NAS PMID:22158414; IEA
- PSD: located in, EXP PMID:23603394; IEA
- TSC22D1: located in, IDA PMID:21791611; IEA
- ITGAV: located in, NAS PMID:11877390; IDA PMID:21310825; TAS PMID:2430295; TAS; 1 more
- ADRA1D: is active in, IBA | located in, TAS PMID:7746284; TAS; IEA
- DNAJC5: located in, IDA PMID:21820099; TAS; IEA
- ASPH: located in, IDA PMID:21062895
- YWHAH: located in, IDA PMID:16728661
- OCLN: located in, IDA; IDA (part of astrocyte) PMID:11090614; EXP PMID:19017651; EXP PMID:19114660; 4 more
- PODXL2: located in, TAS PMID:10722749; IEA
- GABBR1: located in, IDA; EXP PMID:15617512; TAS PMID:9753614; IDA PMID:9872316; 2 more
- SLC22A15: is active in, IBA | located in, IDA PMID:33124720; IEA
- CACFD1: is active in, IEA | located in, EXP PMID:37348560; IEA
- SIT1: is active in, IBA | located in, IDA PMID:10209036; IDA PMID:11390434; TAS PMID:11433379; IEA
- TRBV19: is active in, IBA | located in, NAS PMID:20452950; IEA
- VLDLR (very low density lipoprotein receptor): is active in, IBA | located in, TAS PMID:10380922; EXP PMID:23701949; EXP PMID:34929721; TAS; 1 more
- KIAA0319L: located in, IDA PMID:26814968; IEA
- NCR3: is active in, IDA (part of mature NK T cell) PMID:15294952; IDA (part of mature NK T cell) PMID:18852879; IDA (part of mature NK T cell) PMID:19528259 | located in, EXP PMID:10562324; TAS PMID:7590964; TAS; IEA
- CCDC25: located in, IDA PMID:32528174; IEA
- EIF4A1: located in, IDA PMID:20156963; IEA
- MYO1C: is active in, IBA | located in, IDA; IDA (part of endothelial cell) PMID:23262137; IEA
- CBL: is active in, IDA (part of CD4-positive, alpha-beta T cell) PMID:40101708; IBA; IEA | located in, IDA PMID:15465819; TAS; IEA
- INSC: located in, IMP (existence overlaps metaphase) PMID:22074847
- FUT1: located in, TAS PMID:2118655
- GPR65: is active in, IDA PMID:20855608; IDA PMID:37722051; IBA | located in, IDA PMID:15618224; TAS PMID:9655242; TAS; IEA
- ZDHHC4: located in, EXP PMID:26535572; IEA
- GBP1: located in, EXP PMID:21151871; IEA
- ARC: is active in, IBA | located in, IDA PMID:21834987
- HFE (homeostatic iron regulator): located in, IDA; TAS PMID:10638746; EXP PMID:9465039; TAS; 1 more
- TRBV11-1: is active in, IBA | located in, NAS PMID:20452950; IEA
- STIM1: is active in, IBA | located in, IDA PMID:16208375; IDA PMID:19171672; IDA PMID:27185316; IDA PMID:28219928; 1 more
- CDC42SE2: is active in, IBA | located in, IDA PMID:10816584; IEA
- CABP1: is active in, IBA | located in, EXP PMID:10625670; EXP PMID:14570872; EXP PMID:14685260; IDA PMID:19338761; 1 more
- FZD4: is active in, IBA | located in, IDA; IDA PMID:12172548; IDA PMID:14688793; IDA PMID:15035989; 4 more
- CHMP4B: located in, IDA PMID:24878737
- PCDHAC2 (protocadherin alpha subfamily C, 2): is active in, IBA | located in, TAS PMID:10380929; IEA
- MPZL1: is active in, IBA | located in, IDA; TAS PMID:9792637
- NCAM1: located in, IDA; TAS PMID:3576199; TAS; IEA
- ARF6: is active in, IDA PMID:32103017; IBA | located in, IDA PMID:10036235; EXP PMID:16737952; IDA PMID:17398095; EXP PMID:17555535; 5 more
- SLCO2A1: located in, TAS PMID:8787677; TAS; IEA
- ADRA2C: is active in, IBA | located in, IDA PMID:16605244; TAS PMID:9371698; TAS; IEA
- PKD1: is active in, IBA | located in, EXP PMID:10339594; IDA PMID:23001567; EXP PMID:27214281; EXP PMID:27259053; 3 more
- EPHA7: is active in, IBA | located in, IDA (part of keratinocyte) PMID:16862074; TAS; IEA
- SLC16A4: is active in, IBA | located in, TAS PMID:9425115; ISS; IEA
- TREML1: is active in, IBA | located in, IDA; EXP PMID:15100151; TAS; IEA
- STS: located in, TAS PMID:2668275
- PNKD: located in, EXP PMID:15496428; EXP PMID:21487022; IEA
- F2RL3: is active in, IBA | located in, IDA; TAS PMID:9618465; TAS; IEA
- NT5E: is active in, IDA PMID:25644539; IBA | located in, IDA; EXP PMID:2129526; EXP PMID:24887587; TAS; 1 more
- NINJ2: is active in, IDA PMID:39667936; IBA | located in, TAS PMID:10627596; IEA
- MC5R: is active in, IC PMID:19428994; IC PMID:37524700; IBA | located in, IDA; TAS PMID:7739752; TAS; IEA
- ADRB3: is active in, IDA PMID:19584355; IBA | located in, TAS PMID:1718744; TAS; IEA
- PI4K2A (phosphatidylinositol 4-kinase type 2 alpha): is active in, IBA | located in, IDA PMID:11279162; EXP PMID:16443754; IEA
- CTSG (cathepsin G): located in, EXP PMID:15100291; IDA PMID:1861080; EXP PMID:29077095; EXP PMID:8194606; 2 more
- KLRF1: is active in, IC (part of mature NK T cell) PMID:17057721; IBA | located in, TAS PMID:10671213; TAS
- WWP1: located in, EXP PMID:34404733; IEA
- LILRB4 (leukocyte immunoglobulin like receptor B4): is active in, IBA | located in, EXP PMID:19833736; EXP PMID:9151699; NAS PMID:9548455; IEA
- TLR4: is active in, IDA PMID:12055629; IDA PMID:38670073; IBA | located in, IDA; IDA PMID:11274165; IDA (part of monocyte) PMID:15027902; IDA PMID:16338228; 11 more
- TRAV21: located in, NAS PMID:20452950; IEA
- ENPP1: is active in, IDA PMID:25644539; IBA | located in, IDA PMID:10513816; EXP PMID:15072822; IDA PMID:27467858; EXP PMID:8001561; 3 more
- UTS2R: is active in, IBA | located in, EXP PMID:27715446; TAS; IEA
- VEPH1 (ventricular zone expressed PH domain containing 1): is active in, IBA | located in, EXP PMID:26039994; IEA
- GNAI3: located in, EXP PMID:17635935; IDA PMID:27864364; TAS; IEA
- FGFR3: is active in, IBA | located in, TAS PMID:10918587; IDA PMID:18061161; IDA PMID:8663044; TAS; 1 more
- CLIP3: located in, IMP PMID:15262990; IDA PMID:19139280; IEA
- FCHO1: is active in, IBA | located in, IDA PMID:20448150
- DSCAM: is active in, IBA | located in, TAS PMID:9426258; TAS; ISS; IEA
- PRSS21: located in, TAS PMID:10397266; TAS; IEA
- KCNJ1: is active in, IBA | located in, EXP PMID:12684516; IDA PMID:16357011; TAS; IEA
- IGLC1: located in, NAS PMID:20176268; NAS PMID:22158414; TAS; IEA
- ITGAL: is active in, IDA PMID:15684041; IDA PMID:16301335; IDA (part of leukocyte) PMID:16301335; IDA PMID:1676048 | located in, TAS; IEA
- C1QBP: located in, IDA; EXP PMID:10747014; EXP PMID:11493647; EXP PMID:12574814; 6 more
- LTAP1: located in, EXP PMID:40269155; IEA
- AP2B1: is active in, IDA PMID:14530274 | located in, TAS; IEA
- LRRC8A: is active in, IBA | located in, IDA PMID:24725410; EXP PMID:24782309; IDA PMID:24790029; EXP PMID:26824658; 4 more
- ATP5PO: located in, IDA PMID:17851741
- NEURL1: is active in, IBA | located in, IDA PMID:20847082; IEA
- SLC1A6 (solute carrier family 1 member 6): is active in, IBA | located in, IDA; EXP PMID:26690923; TAS PMID:7791878; TAS; 2 more
- NOTCH4: located in, TAS PMID:11823422; TAS PMID:9168133; TAS; IEA
- AGTR1: is active in, IBA | located in, IC PMID:1378723; IDA PMID:19023134; IDA PMID:33713620; TAS; 1 more
- RHAG: is active in, IBA | located in, TAS PMID:1417776; IDA PMID:15929723; IDA PMID:27247322; TAS; 1 more
- CA12: is active in, IBA | located in, EXP PMID:26911677; TAS; IEA
- PLPP3: is active in, IBA | located in, EXP PMID:12660161; EXP PMID:20123964; EXP PMID:9705349; TAS; 1 more
- TNFRSF1B: is active in, EXP PMID:9435233; IBA | located in, IPI PMID:21081755; NAS PMID:21081755; TAS; IEA
- TJP1: is active in, IBA | located in, IDA (part of astrocyte) PMID:11090614; IDA PMID:18337546; EXP PMID:7798316; TAS; 2 more
- IGKV2-40: located in, NAS PMID:20176268; NAS PMID:22158414; IEA
- SLC23A1: located in, TAS PMID:10395795; IDA PMID:10631088; IDA PMID:36749388; TAS; 1 more
- PCDH11X: is active in, IBA | located in, TAS PMID:10644456; IEA
- COPB1: located in, EXP PMID:20362547; TAS; IEA
- ABCC11: is active in, IBA | located in, IDA PMID:16359813; EXP PMID:19383836; EXP PMID:25896536; TAS; 1 more
- ABCB6: located in, IDA; IDA PMID:17661442; EXP PMID:22246506; IDA PMID:22655043; 4 more
- TTC7B: is active in, IBA | located in, IDA PMID:23229899; IEA
- OPN1MW: is active in, IBA | located in, IDA PMID:20579627; TAS PMID:2937147; IEA
- ICAM4 (intercellular adhesion molecule 4 (Landsteiner-Wiener blood group)): is active in, IBA | located in, TAS PMID:6431896; TAS; ISS; IEA
